cfh
Homo sapiens, Harmonizome dataset GeneRIF Biological Term Annotations

complement factor H. This gene is a member of the Regulator of Complement Activation (RCA) gene cluster and encodes a protein with twenty short consensus repeat (SCR) domains. This protein is secreted into the bloodstream and has an essential role in the regulation of complement activation, restricting this innate defense mechanism to microbial infections. Mutations in this gene have been associated with hemolytic-uremic syndrome (HUS) and chronic hypocomplementemic nephropathy. Alternate transcriptional splice variants, encoding different isoforms, have been characterized. [provided by RefSeq, Oct 2011] (NCBI Entrez Gene Database, 3075)

Set type: biological term
Association: gene-biological term associations from literature-supported statements describing functions of genes
Measurement: association by literature curation

Genes (32):
- COL8A1 (collagen type VIII alpha 1 chain)
- CFH (complement factor H)
- EFEMP1 (EGF-like fibulin extracellular matrix protein 1)
- CD46 (CD46 molecule)
- CFHR3 (complement factor H related 3)
- SKIC2 (SKI2 subunit of superkiller complex)
- ARMS2 (age-related maculopathy susceptibility 2)
- CFHR4 (complement factor H related 4)
- MT-ND2 (mitochondrially encoded NADH dehydrogenase 2)
- C5 (complement C5)
- HMCN1 (hemicentin 1)
- ABCA1 (ATP binding cassette subfamily A member 1)
- PLEKHA1 (pleckstrin homology domain containing A1)
- VEGFA (vascular endothelial growth factor A)
- CFHR5 (complement factor H related 5)
- CYP46A1 (cytochrome P450 family 46 subfamily A member 1)
- RAD51B (RAD51 paralog B)
- SERPINF1 (serpin family F member 1)
- CFHR1 (complement factor H related 1)
- APOE (apolipoprotein E)
- CRP (C-reactive protein)
- CD209 (CD209 molecule)
- ITGB2 (integrin subunit beta 2)
- HTRA1 (HtrA serine peptidase 1)
- CXCL8 (C-X-C motif chemokine ligand 8)
- C3 (complement C3)
- CFB (complement factor B)
- MIR146A (microRNA 146a)
- C2 (complement C2)
- GAS6 (growth arrest specific 6)
- CFI (complement factor I)
- IRAK1 (interleukin 1 receptor associated kinase 1)
